DLX6 (distal-less homeobox 6)
Homo sapiens, ChEA3 tissue library, liver

Content: genes co-expressed with the factor in samples of this tissue

Co-expressed genes (300):
SLC60A2P1, GJD2, IL5RA, SIX3, ZNF280A, UBTFL11, SLITRK2, RP11-1018J11.1, MYO3B, AC073055.2, HTATSF1P1, TNIP3, RP11-154D6.2, ZNF280B, CTD-2299E8.1, DPP6, RP11-354K4.1, TDRD12, HSDL1, AP000580.1, KCNMB1, SHOX, GABBR2, RP5-928E24.4, SLC6A4,
ZNF284, RP11-179A10.2, KIAA1210, RAB12, PRELID3A, ZNF414, PRKAR1B, LYPD4, AC009506.2, PTGES3L, ARHGAP18, RSPH14, MRPS23, CYCSP35, PRSS55, CCR4, GDPGP1, TNFSF13B, SPMIP8, PTGES3L-AARSD1, SLC26A4, RP11-451O18.1, RP11-161H23.8, UXS1, MYOG,
GP5, CRB1, THEM7P, RP4-569D19.5, RP11-350G24.2, CTD-2033A16.2, RP11-113I24.1, KLHL30, ERHP1, RP11-146N23.1, PTCHD3P3, CDKL1, RP11-344N17.6, AC083899.1, H3-5, C10orf67, RAD51C, FKBP1C, SLITRK4, ZNF333, H3C9P, GP1BB, RP5-1106H14.1, RP11-346J10.3, GIP,
GLA, UBTFL9, DDX43P1, RP11-708H21.1, AC104297.1, CPEB1, TOX4, RPGRIP1, RPL7AP64, LY6G6D, SUMO2P6, RP5-994D16.11, MSX1, PCDHB1, KB-1247B1.1, OR2B6, GNAZ, ATP5PBP7, RP11-552E4.3, HADHAP1, RP11-349N19.2, TNNC2, RP11-185O21.1, HEXIM2, RBMXL3,
BROX, RP5-1121H13.1, ISL2, KCNA4, FAF2P1, C19orf44, AGBL5, ZGLP1, KXD1, TRAPPC1, FTH1P20, RNASEH1, NEK8, CMIP, MTCYBP15, RNF43, RP11-435I10.5, RP11-308D16.1, KRTAP5-4, IFT52, DAMA-236L13.19, AC006509.7, ALOX12, RP11-584P21.4, CNTD1,
VDAC1P6, TMC1, CAPN11, TREML1, GNG8, RPL9P16, ITGA2B, MAPK6P4, ELOVL7, RP11-550F7.1, LY6G5C, ZCCHC17, AC097711.1, CFAP157, UBXN11, ELAVL3, SERAC1, CMTM5, DDX11L2, LY6G6F, CFAP161, RPL3, DRC7, RP11-324H7.1, DGKG,
JSRP1, RPS2P45, NUTF2, ACCSL, TRBV5-4, RP11-578F21.9, TRBV7-5, RBFOX3, ZNF185, RP11-628J14.1, MPIG6B, RSRC1, CDIP1, GLYATL1P1, PTCRA, RARRES2P4, ACSBG1, F13A1, RPL21P120, PMS2P4, ROPN1L, LLNLF-187D8.1, MMD, TIMM50, LOXHD1,
AF146191.1, RP11-43P5.1, SKAP2, BANK1, H1-6, RP11-612J15.3, ZNF688, THAP11, PF4, RP3-370M22.8, RP5-862P8.3, ARMC3, METTL22, CD3G, CELF5, SVIP, TNFRSF13C, UIMC1, CPNE5, SRSF6, LIMS3, PRR29, LIMS1, COL9A3, AC018463.5,
CATSPER1, PLAG1, AP000705.8, CYP2F2P, RPL23AP7, EYA1, TRBV7-3, RP11-54I5.1, RP11-1180F24.1, BPIFB3, HMGN1P14, METTL21EP, CCL5, NRGN, JAM3, PF4V1, FAM43B, ZNF285, RP11-358L22.2, TRPC2, PDCD6IPP2, OFCC1, PLEKHA8P1, ETV4, VN1R110P,
FAM110B, TMEM40, OR2B2, ARPC1B, FKBP1A, MPL, RP11-578C11.2, HNRNPA1P40, BTN3A2, CLK3P2, RP11-142C4.5, TMEM91, SEC14L5, GP9, ACRBP, GRK4, GP6, RP11-503N18.5, GPX1P2, SLA2, RGS10, NTNG1, AC004386.4, PXT1, USP39,
INKA1, CCDC175, FTH1P23, DBX1, SVBP, RGS6, ATL1, SCGB1C2, PDE6H, BEND2, DCLRE1C, BCDIN3D, CCT6A2P, CTD-3214H19.16, AC007906.1, CFAP107, PTP4A2P2, RP11-421K23.1, RP3-425C14.7, CTD-2062F14.2, FRMD3, SYT14, RSPH9, GPR55, CA5AP1,
CYP2F1, NAP1L1, SELP, CD226, OPRD1, CXCR2P1, TRBV28, CPNE4, MARCKSL1P2, SPX, KRTAP3-1, RP11-820K3.2, OR2L13, RTN2, RP11-111M22.2, GLYATL1P2, DYNLRB1, TMEM59L, PPIL6, RP11-93O17.2, PPBPP2, GRAP2, EPOP, OR2L1P, RRM2P3
